Organism: Mus musculus
Source: Mouse Genome Informatics, Mammalian Phenotype annotations of single-gene genotypes

Genes whose perturbation gives this phenotype (3):
- Pitpna (phosphatidylinositol transfer protein, alpha): Pitpna<Gt(OST1152)Lex>/Pitpna<Gt(OST1152)Lex> PMID:12788952
- Pltp (phospholipid transfer protein): Pltp<tm1Jia>/Pltp<tm1Jia> PMID:16467369
- Ttpa (tocopherol (alpha) transfer protein): Ttpa<tm1Far>/Ttpa<tm1Far> PMID:11095717; Ttpa<tm1Far>/Ttpa<+> PMID:11095717; Ttpa<tm1Hsz>/Ttpa<+> PMID:11076932; 1 more

Phenotype: abnormal vitamin E level
any anomaly in the concentration of vitamin E, tocopherol, including a series of eight structurally similar compounds; alpha-tocopherol is the most active form in humans and is a powerful biological antioxidant
Identifier: MP:0011231
Parent terms: is a abnormal fat-soluble vitamin level
